# Mei2 nuclear dot complex

Organism: Candida dubliniensis CD36
Source: Gene Ontology annotations
Aspect: cellular component
Evidence codes: IEA electronic annotation

A ribonucleoprotein complex that forms during meiotic prophase in a fixed position in the horsetail nucleus; contains Mei2 and meiRNA. May play a role in the progression of meiosis I.

Genes annotated directly: part of, IEA (6):
CD36_70460, VPS22, PAPalpha, CD36_73530, CD36_62050, CD36_51490

Identifier: GO:0033620
Synonyms: Mei2 dot
Parent terms: is a nuclear protein-containing complex; is a ribonucleoprotein complex
